Organism: Danio rerio
Source: Gene Ontology annotations
Aspect: cellular component
Evidence codes: IBA biological aspect of ancestor; ISS sequence or structural similarity

Genes annotated directly (2):
- borcs5 (BLOC-1 related complex subunit 5): is active in, IBA | located in, ISS
- litaf (lipopolysaccharide induced TNF factor): is active in, IBA | located in, ISS

Genes annotated directly: is active in, IBA (4):
- litafd (LITAF domain containing)
- si:ch211-202h22.8 (si:ch211-202h22.8)
- si:ch211-202h22.9 (si:ch211-202h22.9)
- si:dkeyp-75b4.8 (si:dkeyp-75b4.8)

GO term: cytoplasmic side of lysosomal membrane
The leaflet of the lysosomal membrane that faces the cytoplasm, including any protein embedded in, attached to, or peripherally associated with it.
Identifier: GO:0098574
Synonyms: external leaflet of lysosomal membrane; external side of lysosomal membrane
Parent terms: is a cytoplasmic side of membrane; part of lysosomal membrane
